# hsa circ 0006215

Organism: Homo sapiens
Source: miEAA, NPInter mature

microRNAs (1):
hsa-miR-378a-5p
